# cyclic nucleotide-activated monoatomic ion channel activity

Organism: Bos taurus
Source: Gene Ontology annotations
Aspect: molecular function
Evidence codes: IEA electronic annotation

Enables the transmembrane transfer of an ion by a channel that opens when a cyclic nucleotide has been bound by the channel complex or one of its constituent parts.

Genes annotated directly (2):
- CNGB1 (cyclic nucleotide gated channel subunit beta 1): enables, IEA
- CNGB3 (cyclic nucleotide gated channel subunit beta 3): enables, IEA

Further genes annotated to more specific terms (9):
- A0AAF6YHR7
- AQP1 (aquaporin 1)
- CNGA1 (cyclic nucleotide gated channel subunit alpha 1)
- CNGA2 (cyclic nucleotide gated channel subunit alpha 2)
- CNGA3 (cyclic nucleotide gated channel subunit alpha 3)
- CNGA4 (cyclic nucleotide gated channel subunit alpha 4)
- HCN1 (hyperpolarization activated cyclic nucleotide gated potassium channel 1)
- HCN2 (hyperpolarization activated cyclic nucleotide gated potassium and sodium channel 2)
- HCN4 (hyperpolarization activated cyclic nucleotide gated potassium channel 4)

Identifier: GO:0043855
Synonyms: cyclic nucleotide activated ion channel activity; cyclic nucleotide gated ion channel activity; cyclic nucleotide-gated monoatomic ion channel activity
Parent terms: is a ligand-gated monoatomic ion channel activity
Child terms with annotated genes: intracellularly cyclic nucleotide-activated monoatomic cation channel activity (11)
